# regulation of podosome assembly

Organism: Rattus norvegicus
Source: Gene Ontology annotations
Aspect: biological process
Evidence codes: IEA electronic annotation; ISO sequence orthology; ISS sequence or structural similarity

Any process that modulates the frequency, rate or extent of podosome assembly.

Genes annotated directly (2):
- Hck (HCK proto-oncogene, Src family tyrosine kinase): involved in, ISS; ISO
- Kif9 (kinesin family member 9): involved in, IEA; ISO

Further genes annotated to more specific terms (16):
Mapk8, Mapk9, Rhoa, Fscn1, Msn, Tnf, Asap1, Palld, Arhgef5, Src, Csf2, Arhgef2, Arhgap35, Il5, Cttn, Arpc2

Identifier: GO:0071801
Parent terms: is a regulation of protein-containing complex assembly; is a regulation of plasma membrane bounded cell projection assembly
Regulates: regulates podosome assembly
Child terms with annotated genes: negative regulation of podosome assembly (1); positive regulation of podosome assembly (15)
